Primary Cutaneous B-Cell Lymphoma
Homo sapiens, Harmonizome dataset DisGeNET Gene-Disease Associations

Link: https://www.disgenet.org/browser/0/1/0/C1274310
Set type: disease
Association: gene-disease associations curated from genetic association studies
Measurement: genetic association by data aggregation from genome-wide association and other genetic association studies

Genes (15):
BCL2, BCL6, CD274, CD33, CDKN2A, CDKN2B, CKAP4, JUNB, KRT20, MS4A1, RPE65, TCL1A, TCL1B, TP63, UVRAG
